Organism: Bos taurus
Source: Gene Ontology annotations
Aspect: cellular component
Evidence codes: IBA biological aspect of ancestor; IEA electronic annotation; ISS sequence or structural similarity

Genes annotated directly (5):
- CCDC42 (coiled-coil domain containing 42): located in, ISS; IEA
- CNTLN (centlein): is active in, IEA
- SPATA6 (spermatogenesis associated 6): is active in, IBA | located in, IEA; ISS
- SEPTIN12 (septin 12): located in, ISS; IEA
- PMFBP1 (polyamine modulated factor 1 binding protein 1): is active in, IBA | located in, IEA

Genes annotated directly: located in, IEA (10):
AKAP4, CAPZB, CCDC146, CCDC34, CFAP221, FSIP2, PRKAR1A, SPATA6L, SPATC1L, TEKT2

GO term: sperm head-tail coupling apparatus
A centrosome-based structure consisting of two cylindrical microtubule-based centrioles and associated components which anchors the flagellum to the sperm head.
Identifier: GO:0120212
Synonyms: head-tail coupling apparatus
Parent terms: is a cellular anatomical structure
